# HS294T SKIN TenPx02

Organism: Homo sapiens
Source: Enrichr library CCLE Proteomics 2020
Set type: proteins with high abundance in a cell line or tissue by mass spectrometry
Resource: https://portals.broadinstitute.org/ccle

Genes (191):
ABCF2, ABTB2, ACP5, ACVR2A, AGK, ANKRD13B, ANKS1B, AOAH, APOBEC3F, APOBEC3G, ASB9, ATP13A1, ATP1A2, B3GAT3, BCL6, BMP1, CA4, CACNA1C, CCL20, CDK5, CHI3L1, CHPF2, CLN5, CNEP1R1, CNOT6,
COL15A1, COL19A1, CPLANE1, CTAG2, CXCL6, DGCR2, DHX30, DNHD1, DPM1, EDEM1, EFHC1, ENDOV, EPHX4, EXOC3L4, FAM234A, FBF1, FEM1A, FGF13, FHOD3, FLT1, FOXD3, FZD4, GCNT2, GLB1L, GPAT3,
HLA-DRB1, HOXC13, HP, HSPA13, HYAL2, IFNAR1, IFT88, INTS15, INTS8, IRAK2, ITM2C, KIAA1549L, KIF26A, KLHDC10, KLHL20, KLHL25, LAMB4, LIPH, LOXL3, LRP12, LTN1, LZTR1, MAGEA6, MAGEB4, MANBA,
MATN3, MED15, MFSD1, MFSD8, MGAM, MIA, MIMS2, MKRN1, MMAA, MMP2, MOGS, MOSPD2, MRPS34, MYH6, NEFL, NGFR, NKIRAS1, NPL, NPR2, NRP2, NT5DC3, NTS, OASL, OLFM4, PAGE2B,
PAN2, PDGFA, PER3, PGAM2, PGAP6, PI4KAP2, PIBF1, PIWIL1, PKIG, PLA2G7, PLBD2, PLCXD3, PLOD3, PMEPA1, PNO1, POFUT1, PRAF2, PRAME, PRDM15, PRRG1, PSG5, PSG8, RAB5C, RASSF4, RB1,
RETREG1, RNASE1, RNF135, RNF167, RNF24, S100A4, SCAMP3, SCARB2, SDC3, SESN3, SETD6, SIGLEC10, SLC14A1, SLC16A6, SLC25A1, SLC2A4RG, SLC38A7, SLC39A3, SLC44A3, SLC5A1, SLITRK4, SMYD1, SPAG16, SPRYD7, SRPX,
SSX2, ST3GAL4, STC1, STRA6, STUB1, SV2A, TAFAZZIN, TCTN3, TDRD12, TEP1, TGFBI, TIMP3, TMEM115, TMEM184C, TMEM231, TNFSF9, TRAF1, TRAPPC14, TRIM13, TRIM58, TRMT2A, TRPV2, TRPV4, TSR3, TTBK1,
TTYH3, TUBGCP6, TUT1, TXNRD2, UBL3, ULK1, USP19, VCY, WNT10A, WNT5A, XPO4, YIPF2, ZFPM2, ZNF277, ZNF777, ZNFX1
